Organism: Homo sapiens
Source: Enrichr library NCI-60 Cancer Cell Lines
Set type: genes highly expressed in a cancer cell line relative to other lines
Resource: http://biogps.org/downloads/

Genes (360):
METTL8 RPL7 EGOT ATP5MJ REL UPF3A ABCF2 IPCEF1 AKAP11 USP16 FNBP1 ABCD4 KDM4B IRAK4 UBE2J1 CCZ1 SYNM MIEF1 LY9 ZNF224 CCZ1B BMP2K PTPN6 DDN PLCH2
PRL PNP PILRA FYN PSME1 NFKBIE ZNF22 DSC1 ANKZF1 CD48 IMP3 MAP4K1 FEZ2 HAB1 GMPR2 KCNN3 FCMR ARHGAP25 LOC100289053 DLEU2 IGKC PRMT2IP RNF19A ZC3H7A HNRNPA1
MCTP1 GPR183 CLEC2D IRAG2 TXLNGY PMS2P3 PLCG2 RHOBTB2 UTP3 CYTIP SCAF4 H4C11 TPP2 TTLL4 PRKCB SELL CSH1 HNRNPA3 BCL2L11 ST6GAL1 PSME2 SLC25A36 CD86 RBM12B MOGAT2
MBNL1 FCRL2 ADNP2 LARP4B BLK ARL5A RBM25 TFDP1 HLA-DRA WIPF1 METAP2 TNFAIP3 DNASE1L3 DTX3 POMC PDCD6 TMPRSS3 PMS2P2 PMS2P11 CAB39 BCAS1 NUFIP1 COL4A3 PIAS2 ESPL1
ANKS1B JCHAIN GRIN1 CD83 PMS2P1 AK2 NCKAP1L FCGR2B ENTPD1 GML LAX1 TLR7 TBKBP1 FCGR2C PKN2 TTC38 ZSCAN32 CCR7 OR7A17 MKRN2 P2RY10 METTL3 RFC3 SP110 CLMN
SQSTM1 IPO5 PIK3C2G IL21R PTAFR MYCBP2 PA2G4 NUP210 IZUMO4 GSTZ1 CHI3L2 MRPS31 EIF4B A4GNT DMAC2L STK24 NAA16 DUT CPT2 KLHL36 EAF2 SF1 DNAJC12 TIMM9 PEX6
PLPBP GTF3A AP5M1 RGS19 MPHOSPH8 LIAS CCNB1IP1 KDM5D CXCR4 LMAN2 MAP3K5 CNPPD1 FGR BAZ1A GGTLC2 MEF2C PLEK FOXA2 CSK ABHD18 PRKRIP1 EIF4A1 SETX BTK CD180
DOHH ALOX5AP ARHGEF7 CCL4 KDM5A CCT8 BCL2 IGLL1 EIF5 SYNPO2L ANGEL1 CD19 SON TMEM131L ZMYM5 CD40 DCAF1 HCLS1 TSFM PAX5 ZNF667 MAP2K5 OR51E2 RPE65 CSNK1G1
SAMSN1 FLJ11710 MIS18BP1 CD27 HLA-E ESR1 CD69 ICAM2 EIF1AY LUC7L2 CREB5 ORAI2 CASP1 INPP5D DGLUCY PSIP1 NEK9 CD300A CPSF4 ANP32A GBE1 KRIT1 SETBP1 DCAF4 LCP1
LRCH4 SFTPB UST EDA SCAF11 PHC3 MED25 ICOS IRF8 BRDT ELF1 FLI1 PCBP2 KLK1 OXA1L TDG BLNK FCER2 ATP10B GPR65 FGD2 CD53 IFIT3 LETMD1 POLQ
MFNG ING3 SP3P POU2AF1 BTF3P11 PLAC8 ZNF551 IFNAR2 MTPAP BARD1 PSMB8 GAK MOAP1 EHD1 UBE2G1 MTF2 TNFRSF4 CD79A FGFR2 GPR18 EBI3 CBX5 IGHM PPIG IRF4
LTA PIAS1 FBXO41 PAN2 TRAF3IP3 API5 CD22 SH2B2 TRAPPC10 YLPM1 RDH11 SRSF5 APOBEC3G DKFZP586I1420 PDCD4 DICER1 BATF HCP5 AQP2 COPE DOCK6 FKBP11 NXF3 PAPOLG CD70
CNPY2 N4BP2L1 ADO MAPKAPK5-AS1 MIR9-1HG SSBP1 MS4A1 ATF5 SORL1 RANGRF GATD3 ARHGEF18 PROSER1 PABPN1 PCDHGC3 ZBTB1 NSUN5 STAT6 TFEB MYLIP NFX1 SYNE1 LDLRAD4 PYHIN1 PTEN
MAML3 ARGLU1 REXO4 EGR2 ARIH1 NAT10 SZT2 YJU2 NDUFA5 RALGPS2 LYN BPTF SERPINB10 LAT2 LOC652147 AKAP9 INHBC ZMYM2 PPCDC PTPRC TLK1 FOCAD RABGAP1L RNASEH2B MCM3AP-AS1
RREB1 RUBCNL NPBWR2 ETV2 VPREB3 UBE2N CCDC69 DDX28 ITFG2 DLEU1

Gene list: RS11846
